Organism: Mus musculus
Source: ChIP-Atlas target genes
Method: ChIP-seq peaks within 1 kb of the transcription start site, averaged over public experiments; at most 1,000 genes are listed

Genes ranked by mean peak score (1000):
Nipsnap2, Med4, Rapgef1, Adprs, Sh3glb1, Gins4, Vps36, Lsm11, Nudt15, Top1mt, Acbd4, Vps18, Atp5mc2, Exosc8, Alg5, Exd1, Chp1, Sh3gl1, Pkn3, Trp53, Wrap53, Dnajc11, Ddx47, Tox4, Rab2b,
Rbm17, Dhx8, Hjurp, A730008H23Rik, Man2b2, Ccdc110, Ap5s1, Cilk1, Psmd6, Irak2, Adrm1, Kdm3b, Tmem270, Cep120, Cirbp, Erlin2, Ppif, Nsfl1c, Srp9, Piezo1, Kifc5b, Plcd3, Nob1, Vps13d, Rrp1,
Comtd1, Fitm2, Nae1, Ca7, Zfp638, Lrrc59, Apba1, Crls1, Polr2j, Rnf14, Agfg1, Ndufc1, Myrf, Rps3a1, Ago1, Fbxo7, Mrps33, Clcn4, Snrpd1, Gorasp2, Zfp398, Adck5, Dhrs13, Slc48a1, Tmem106c,
Dennd6b, Chd9, Ints7, Dtl, Ocel1, Lingo1, Mrps16, Api5, Dpp8, Tnfaip3, Wdr37, Epc1, Pabpc4, Mterf1a, Ciao3, Tedc1, Synm, Atp5mj, Spata20, Pdrg1, Atad2b, Endov, Slc36a1, Scap, Hnrnpdl,
Enoph1, Ntn5, Mapk1ip1l, Tamm41, Noc3l, Atxn7l1, Fam133b, Alkbh2, Hlcs, Esco1, Aanat, Ppard, Kifc1, Wdr41, Rpl36, Wdr38, Tas1r1, Nol9, Miso1, Cacnb3, Rint1, Prmt3, Get1, Mtmr6, Specc1,
Rpl5, Dusp13, Nbn, Gemin4, Dbil5, Ing5, Trappc3, Rplp0, Mrpl34, Slc39a13, Cdiptos, Cdipt, Mterf1b, Diaph1, Stag1, Rsad1, Nop14, Grk4, Dagla, Dnm1, Crbn, Rpp14, Htd2, R3hcc1, Cpsf1,
Becn1, Got2, Abhd8, Sh3bp5, Stxbp3, Denr, Dhx30, Spart, Pds5b, Cfap299, Nol11, Bptf, Slc9a1, Zcwpw2, Azi2, Tfeb, Haspin, Kdelr1, Fam3c, Rars1, Ddx20, Rai1, Ndufa6, Hif1an, Mafa,
Mettl21a, Tmem44, Gtf2h2, Gbp3, Abca3, Abca17, Ankrd39, Crem, Scnn1g, Rps17, Coro1c, Secisbp2, Rabggta, Meaf6, Rab3ip, Copg1, Csk, Trappc5, Wdr70, Parl, Rcc1, Pex7, Ruvbl2, Gys1, Dip2b,
Tbc1d9b, Pde2a, Faf2, Trrap, Muc1, Chd1l, Kif1b, Phrf1, Ptpru, Eif3g, Tctn3, Entpd1, Inpp5e, Ext2, Ppp2cb, Plin3, Snx18, Cenps, Nus1, Cul5, Ccdc83, Rnf214, Pcsk7, Gm13285, Plekhb1,
Uchl3, C1qbp, Ints1, Mlf2, Mtres1, Pxn, Gm13290, Gm13289, Zzz3, Tsfm, Dusp23, Trex1, Gnpda1, B4galnt1, Psmc6, Eid2b, Afmid, Ndufb10, Ap4e1, Gaa, Bms1, Ccbe1, Ccin, Gucy2g, Ppdpf,
Rgs9, Dennd4b, Mrpl17, Dync1li2, Katnbl1, Zfp341, Pafah2, Ddx46, Bola3, Rhof, Chd8, Tram1, Ndufaf4, Bcl6b, Bambi, AI413582, Nat8f4, Ndufs2, Timm22, Adsl, Dtwd2, Ythdf2, Mnd1, Lgi4, Nle1,
Paip2, Ankrd46, Utp3, Ccny, Ermp1, Ccdc71, Klhdc8b, Prcp, Ddias, Ltbp2, Cbl, Flt3l, Snapin, Utp25, Lyrm9, Mlst8, Abt1, Vps37d, Exosc6, Igsf11, Ddx18, Tex22, Rwdd3, Slx1b, Bola2,
Nckipsd, Nudt17, Tprkb, Nat8f1, Faap20, Rab12, Fdxacb1, Cfap68, Pink1, Atg101, Gm13288, Gse1, Tsen54, Caskin2, Fbxo15, Timm21, Crybg1, Letmd1, Fchsd2, Rrp9, Parp3, Atp5me, Asb6, Mro, Tpm1,
Ppm1f, Clpb, Csnk2a2, Kptn, Tirap, Abcc5, Mapt, Abca2, Polr3e, Irak3, Polr3a, Echdc1, Vps4a, Dand5, Smim12, Lyzl6, Hsd3b7, Fis1, Pagr1a, Zpbp, Ets2, Tlcd1, Mien1, Thumpd2, Ints14,
Lmtk2, Cep135, Chct1, Snrpe, Nrxn2, Kctd18, Reps1, Cercam, B9d1, Tmem260, Them6, Tnfaip8l2, Rev1, Rhot1, Vav2, Ttc5, Cdc14b, Plec, Fcho2, Pgam5, Coro2a, Iscu, Homer3, Ark2n, Rilp,
Fuca1, Man2a2, Ephb1, Ube3d, Cep85, Uqcrc1, Cdk17, Hook2, Ccdc124, Erbb3, Mc1r, Tmem201, Kdm1a, Hmgcs2, Ddx41, Polr2c, Pop5, Slc35b2, Tesk1, Pfdn4, Trpv2, Arhgap39, Arl8b, Xtbd1, Nomo1,
C1rb, Smim8, Mmgt2, Lrrc75a, Sema4c, Epb41l4b, Nabp2, Ndufb7, Usp2, Abr, Ciz1, Hbq1b, Uchl5, Ro60, Stk4, Sars2, Mrps12, Carm1, Cdk9, Scaf8, Snx19, Rac3, Cpne8, Rab27a, Tab1,
Aaas, Tmem170, Arpc3, Rpl10a, Casp2, Fam171a2, Extl3, Coxfa4l3, Mrps2, Sp2, H13, Nceh1, Fem1a, Zfp786, Hs1bp3, Ehd2, Rab32, Jrk, Lmbrd1, Cep164, Pou2f2, Cox14, Slc30a1, Nsmce4a, Ube2q1,
Mdm2, Hdac10, Amigo3, Rbm4b, Tcerg1, Aars2, Trabd2b, Snai1, Zbtb45, Stk11, Cdc73, Lpcat4, Med11, Pfkfb3, Pts, Dgkz, Zc3h7a, Uckl1, Nyap1, Stat6, Dact3, Pold1, Smap2, Ppfia4, Hbq1a,
Det1, Vegfa, Dnmbp, Iqgap2, Stag2, Mcm5, Mtnr1a, Cbfa2t3, Ints15, Tcf7l1, Suds3, Psg16, Bhlhe40, Srcin1, Stmp1, Lhfpl7, Pear1, Plekho2, Thap11, Fmc1, Eif2s1, Atp6v1d, Gfm1, Brd7, Ubqln4,
Lamtor2, 1600014C10Rik, Dtd1, B3glct, Nog, Actb, Smim44, Tpr, Odr4, Hcrtr1, Pcbp2, Pfn4, Dph7, Tstd3, Pcp4, Mical3, Tm7sf2, Ahcyl2, Cdh23, Rtca, Pdzd9, Kctd6, Senp3, Upf3a, Ift46,
Mc5r, Fam220a, Ovca2, B3gnt9, Zbtb34, Ctxn1, Celf1, Mgat5b, Npff, Rab29, Nit2, Wbp2, Scaf11, Slc35b1, Amz2, Tcaf2, Med13, Rerg, Wdr18, Cd55, Flnb, Cnnm2, Kmt2b, Cd300lg, Cfap54,
Lsr, Fam187b, Rbis, Eif3f, Psmc4, Tent5b, Rpl26, Meak7, Esr2, Mrps14, Slc30a5, Rnf216, Sik2, Tmem14a, Tgfb3, Trpc4ap, Tap2, Foxo6, Rbm15b, Nmur1, Hsd17b14, Rasgrp2, Gnptab, Fam241b, Cox19,
Wdfy2, Ppa2, Thbs3, Pigo, Megf8, Rasd1, Ppm1j, 2010003K11Rik, Prpf18, Vps35l, Ciroz, Spata33, Chmp1a, T2, Map3k15, Rffl, Dgcr6, Fam178b, Cyp46a1, Patz1, Khk, Lrrc24, Rnf43, Dpep2, Rpl18a,
Rubcnl, Irf9, Pstk, Cog2, Col1a1, Med23, Ankrd2, Tpd52l1, Wif1, Dmtn, Ap1m2, 2610524H06Rik, Ccdc97, 2200002D01Rik, Nfkbil1, Atp6v1g2, Socs3, Gm13287, Neurog2, Ccdc71l, Col23a1, Ush1g, Otop2, Coil, Plcb3,
Phospho2, Cfap210, Selenom, Mrpl38, Stim1, Elf4, Frg1, Rnf139, Mical2, Cdk5rap3, Ahcyl1, Zfp113, Gabpb2, Nkiras2, Kifc2, Tyw3, Cryz, Mafb, Npc1, Asl, Prickle1, Scai, Arid2, Cfap46, Aire,
2900026A02Rik, Clu, Cux2, LOC114841036, Fkbp2, Pop7, Gm3336, Abca14, Abhd18, Asf1b, Tmem65, C030006K11Rik, Hnrnph1, Islr2, Necap1, Gm13275, Oma1, Gm13276, Lacc1, Ccdc122, Itpk1, Gm3667, Marveld3, Pepf, Dlk2,
Ankrd13d, Tigd2, Slc25a38, Apbb2, Slc35e4, Phax, Aldh7a1, Saal1, Ttc34, Celf5, Ptpn2, Zfta, Ppox, Steap1, Smc3, Pgghg, Ehd1, Map7, Def8, Sco2, Arl2, Smarcd1, Rbpjl, Limk2, Ift38,
1700037C18Rik, Unc119, Gdf5, Prickle4, Frs3, Grk5, Rps29, Slc33a2, A630001G21Rik, Usf2, Dhcr7, Gm13272, Ess2, Erfe, Nr6a1, Rprm, Plekhg4, Ppp1r14a, Pigz, Atp6v0d1, Astl, Socs1, Kctd15, Mtf1, Mars1,
Radil, Pou2f1, Nckap1, Marcksl1, Stum, Cdc42ep2, Pmpcb, Elf5, N4bp2l2, Pxylp1, Cacybp, Nfkb2, Nt5c1a, Cab39, Ap5b1, Zfp696, Hmg20b, Slc25a5, Nudt8, Sgpl1, Eeig2, Gosr1, Wfdc10, Traf6, Zfp90,
Tinf2, B3gat2, Wfdc9, Parp11, Zcchc4, Armc5, Fmnl3, Carmil2, Bcl2l1, Apol8, Lsm4, Glipr2, Cfap97d1, Plekhg5, Ppp1ca, Timcc, Col27a1, Cdkn2b, Inka1, Msh3, Dhfr, Fbxo42, Ndufaf3, Entpd6, Trpm3,
Wwox, Tbc1d10c, Slc12a9, Matcap2, Mrpl39, Ptms, Tmem95, Mxi1, Mycl, Ifnz, Zfp821, Lmo1, Dop1a, Ngdn, Aurkaip1, Apob, Gm6569, Mettl25, Ccdc59, Slc2a4, Mob3b, Tmem191, Rusc1, Eln, Alox12e,
Cutc, Cox15, Srd5a3, Nectin1, Ccdc88c, Dlgap4, Dock5, Rpl11, Cnih1, Mtus2, Med20, Gm20517, Bysl, Ankrd6, Kcna7, Edar, Tmcc2, Taf1c, Dctpp1, Slc52a3, Rad51d, Grik4, Ube2l6, Hoxb5, Sf3b2,
Gtpbp4, BC004004, Msantd1, Tdrd7, Kcnh1, Tmed4, Nifk, Tex261, Spock1, Sdk1, Mapk9, Zbp1, Pomk, Chrdl2, Mfsd8, Slco2b1, Ccdc63, Ap1m1, Abca1, P4ha1, Drc12, Cds2, Nol7, Gpr135, C1ql4,
Tmtc2, Dhx16, Dnpep, Rbm45, Ddx24, Ctso, Gprc5b, Decr2, Map4k5, Atl1, Zdhhc18, Rufy2, Mapk14, Gstm1, Madcam1, Ogfod2, Spns1, Tspan18, Rfc2, Zbtb33, Slc43a2, Nudt1, Trim65, Elapor1, Cfap276,
Crocc, Pigc, 4930558K02Rik, Hoxc10, C1ra, Nme6, Sdf4, B3galt6, Rraga, Mrm2, Coq2, Glt6d2, Atmin, Mthfd1l, Rgcc, Slc6a19, Kif23, Dtx4, Aldh18a1, Ccdc177, Lrig2, Hcrt, Hoxa10, Rab37, Idnk,
Mis18bp1, Tjp2, Syn3, Ttll6, Dbnl, Cep70, Pip5kl1, Scara5, Kcnk13, Otos, Meltf, Vsir, Sema6b, Utp6, Itga9, Fam131b, Avl9, Zfp319, Usb1, App, Ltb4r2, Hic1, H3f3b, Prr5l, Kansl1,
Aqr, Marf1, Scrn2, Myo1d, M6pr, Vta1, Ube2i, Ndufab1, Slc25a45, Man2c1, Calb2, Hrob, Ttyh1, Foxd2, Plekhg2, Zc3h14, Rae1, Dusp12, Ptpre, Smpd4, Palm, Pnisr, Icam4, Pex5, Ube2ql1,
Cyhr1, Zfp746, Cdk6, Fcor, Tns1, Rufy4, Sys1, Rrbp1, Rasl2-9, Dop1b, Mthfd2, Mif4gd, Zfp51, Cnep1r1, Gli1, Bdh2, Klf1, Rnf144a, Amh, Apobec3, Sufu, Gng8, Dnajb9, Xylb, Scn3a,
Dapk2, Actr1a, Mast1, Sack1h, Ccdc102a, Cimip5, Nudt5, Cdc123, Ocstamp, E2f2, Dusp1, Bpi, Prss48, Gas1, Adam19, Tafa5, Rex1bd, Mrpl11, Rasal1, Trim46, Krtcap2, Nt5c, Gclm, Cblc, Fhip2a

Factor: Ctcf (CCCTC-binding factor)
